BBSome binding
Sus scrofa, Gene Ontology annotations

Binding to a BBSome complex.

Identifier: GO:0062063
Parent terms: is a protein-containing complex binding
Aspect: molecular function
Evidence codes: IBA biological aspect of ancestor; IEA electronic annotation

Genes annotated directly (2):
- DZIP1 (DAZ interacting zinc finger protein 1): enables, IBA; IEA
- IQCB1 (IQ motif containing B1): enables, IEA
